BL8209 (UTP3)
Homo sapiens, Harmonizome dataset NURSA Protein Complexes

Set type: protein complex
Association: protein-protein complex associations by identification of protein in complex recovered using IP-MS
Measurement: protein complex by immuno-precipitation followed by mass spectrometry

Genes (154):
ACACA ACTG1 ACTL6A AHNAK AHNAK2 ALYREF APOE CEP44 CLTC CPD DARS1 DBT DDX21 DDX42 DDX46 DDX5 DHX9 DIAPH3 DIDO1 DLAT DLST DNTTIP1 DSP DYNC1H1 EBNA1BP2
EEF1A1 EEF1B2 EEF1D EEF1G ENPP1 EPHX3 EXOSC10 EXOSC4 EXOSC5 EXOSC6 EXOSC9 FADD FHAD1 FLG2 FLNA GATAD2A GATAD2B GCC1 GSE1 H1-10 HDAC1 HDAC2 HMG20B HNRNPH1 HNRNPM
HNRNPR HNRNPU HSP90AB1 HSPA1B HSPA1L HSPA2 HSPA5 HSPA6 HSPA8 HSPB1 HSPD1 IGSF22 IMP4 KDM1A KMT2E LCN1 LMNA LYZ MAD1L1 MBD2 MCCC2 MDC1 MIDEAS MKI67 MPHOSPH10
MTA2 MTA3 MTREX NANS NAT10 NF1 NFKB1 NUCLEOLIN NUMA1 PARP1 PAXBP1 PBRM1 PCBP1 PCBP3 PCMT1 PDHX PDS5A PHF21A POLDIP3 PPP1CB RABGAP1 RACGAP1 RANGAP1 RAVER1 RBBP4
RBBP7 RCOR1 RELA RFC1 RFC2 RFC4 RIPK1 RPL10A RPL13 RPL7 RPL7A RPL8 RPLP0 RPS2 RPS3 RPS4X RPS6 RPS8 RPS9 RPSA RUVBL2 SCAF11 SEPTIN2 SEPTIN7 SIN3A
SLC12A5 SMARCA5 SNRPA1 TARDBP TCOF1 TFIP11 THOC1 TLR2 TOP2A TOP2B TPR TRAPPC5 TRIM28 TTN TUBA1C TUBA3E TUBB TUBB2A TUBB4B TUBB6 TYMS U2AF1 UBQLN4 UTP3 VIM
YBX1 ZFC3H1 ZNF43 ZZZ3
